# CACNB3

Organism: Homo sapiens
Source: miEAA, NPInter mature

microRNAs (5):
hsa-miR-615-3p hsa-miR-452-3p hsa-miR-423-5p hsa-miR-3184-3p hsa-miR-6893-3p
